Organism: Mus musculus
Source: Enrichr library MGI Mammalian Phenotype 2017
Set type: genes associated with a phenotype

Genes (15):
Foxf2, Foxe3, Cyp1b1, Limk2, Col4a1, Zeb1, Sh3pxd2b, Lmx1b, Bmp4, Adam17, Ppp1r13l, Vav2, Lgr4, Msx2, Foxc1

Gene list: MP:0011481 anterior iris synechia
